Organism: Homo sapiens
Source: ChEA3 tissue library, breast
Content: genes co-expressed with the factor in samples of this tissue

Co-expressed genes (300):
RP11-468N14.10, GGTLC3, PTGER1, TUBB8, OR51R1P, OR51I1, TP53TG3GP, ELL2P4, RP11-177N22.2, OR5J2, OR4R3P, ESCO1, CTD-2315A10.2, CTD-2336O2.2, PLA2G2F, RP11-98P2.1, ACTG1P1, OTOG, RP11-113C12.8, C9orf85, KLF18, GUCA1C, KB-1562D12.2, GPR78, RP11-575G13.3,
CNN2P10, TUBB8P7, ZNF962P, SIGLEC11, RP11-48O20.5, KRTAP4-6, CA15P1, CEACAMP5, AC069154.4, FLYWCH1P1, ABC9-43961700F1.1, HNRNPA1P69, AL360294.1, OR52A1, GDF5-AS1, RP11-478B9.3, NUTM1, TMEM97P2, MED15P7, KCNK16, MED15P6, FEM1AP4, INKA2, AC090505.5, GAMTP2,
OR51G2, PLEKHD1, RBFOX3, HNRNPA1P40, RP11-788M5.3, CICP13, ZP3, DKKL1, RP11-615I2.3, KRT18P4, OR8G2P, RP11-118D22.3, KRTAP9-3, AF121897.4, NEK4P2, AC009014.3, ARGFXP1, IGHV2OR16-5, RFPL3, LLNLF-136C3.1, MRPS33P3, RP4-593A12.1, AC007136.1, RP11-544H14.1, PRAMEF26,
TAAR5, MGAT2P1, OLIG3, CCDC149, MTND2P20, CCL17, RP11-359P18.5, WI2-88277B6.1, PRDX3P3, OR6C4, CDK20, FAM220BP, EXOSC3P2, RP11-158L12.2, RABL2B, AC073091.2, KRTAP10-10, MIPEPP1, TMEM273, SPATA31C2, AKR1D1P1, SOST, RP11-147B8.4, RP11-12A20.4, C19orf84,
OR5B3, RP11-88L20.1, RP4-614C10.1, AKR1B1P6, RP11-434C1.5, GRIN2B, EPHA10, CTD-2343P13.1, MTCYBP10, AC073150.6, RP11-385M4.3, RP5-1059H15.1, MYCLP2, CDX2, NWD2, GPHA2, TP53TG3, TECTB, RP11-278L15.4, RP11-98L5.5, AC004987.10, LINC02694, OR5BQ1P, RP11-21G20.4, RP11-758H6.1,
KRTAP9-2, STRCP1, RP11-224O19.5, STRC, AC007908.1, TBC1D3F, SPANXN1, P2RX6, DPPA5P1, OR2D3, AF146191.8, ELOCP32, MAGEB5, DNAJB3P, OR3B1P, RPS27P25, RP11-529A4.5, RP11-187E13.3, RP11-638O6.1, RP11-497J7.4, GGTLC5P, OR6C73P, RP11-313I2.8, KRTAP20-3, EIF4EBP2P3,
HSPE1P1, TUBB7P, RP11-232A1.2, RP11-93K22.7, RPL29P29, ANKRD63, RP11-568G20.2, RP3-486D24.1, FEM1AP2, IRGC, ZNF619P1, TP53TG3E, RP11-278L15.3, RP11-160C18.5, AWAT1, DNM1P17, RPS12P15, ENSAP1, CTC-327F10.1, MTHFD2P4, ATP1B1P1, OR2AS2P, RP11-676F20.2, AC008265.2, RP11-59D5__B.3,
RP11-419N10.6, RCC2P5, OR8B8, GSTA5, RP11-339D20.1, SSMEM1, RP11-266L9.4, RPS28P1, RP11-1396O13.22, RP11-427E4.1, GGTLC4P, RP11-320J16.1, OC90, REXO1L3P, OR51A7, RP11-560G2.2, IGHV3OR16-16, RP4-810F7.1, AKR1B1P2, GGT3P, ACER1, CCNB1IP1P1, OR7E4P, OR52B2, RP13-150K15.1,
ARL5AP2, CDIPTOSP, ATOH1, IGLVI-63, BOLA3P2, QRSL1P2, SIGLEC28P, TBC1D22A, POTEB2, PRAMEF11, OR8B12, RP11-592N21.1, RP11-414C16.1, OR2AS1P, RP11-7G12.1, RP5-1163L11.2, ANKS6, RP11-453D16.2, HOXB1, TRMT112P4, DNAAF3, AL133247.3, HOXD10, RPL30P10, RFPL3S,
RPL17P12, ACCS, IGKV2OR2-1, SAGE1, TUBB8B, EI24P4, GOLGA2P1, TP53TG3C, KB-226F1.5, ELOCP30, MTND4P21, RP11-295B17.6, RP11-366M4.18, RP5-1049N15.2, SNX9, MTND4P25, OR5B10P, CCDC187, HNRNPA1P23, NFATC2, BORCS7-ASMT, REXO1L6P, RP11-365D9.1, RP11-101K23.1, OR1P1,
UNC93B6, RP4-753D5.3, MRM3P1, AC005077.5, GLI1, RP4-663N10.3, AC009518.3, RP11-766H1.1, EIF4BP5, KRTAP20-1, YTHDC1, GTF2F2P1, CTAGE10P, AKR1B10P1, KCTD9P4, TRGVA, NMB, RP11-1281K21.2, DCAF13P3, RP11-747H12.7, RP11-167P22.4, RP11-429P7.1, NR1H5P, ZNF16, CCNT2P1,
RNF113B, CTD-2033A16.2, RP11-25I15.1, CTAGE14P, OR5AK3P, HYAL6P, RP11-143H17.1, RP11-740D6.3, GGT8P, RPL7P25, AHCYP7, RP11-228G3.1, RP11-160H12.3, RP11-265D19.7, OR13D1, MED15P1, BPIFA4P, RP11-382A18.3, RCC2P7, CPLX4, CCNQP1, VAX2, RP11-138A23.1, GOLGA8S, RAB9BP1

Transcription factor: PAX3 (paired box 3)
